microRNA: hsa-miR-1-3p (part 4 of 4)
Species: Homo sapiens
Database: DIANA-TarBase v9

Targets supported by RNA-Seq, continued:
C22orf39, C7orf25, C8orf82, CACNB3, CAPN5, CARD10, CARD11, CARS2, CAV1, CBR1, CCDC127, CCDC14, CCDC3, CCDC34, CCDC69, CCDC90B, CCM2, CCN2, CCNB1IP1, CCNDBP1, CD47, CD70, CDC42EP1, CDC42EP3, CDC42SE2,
CDCA7, CDK10, CDK6, CDKN1B, CDKN2C, CDS2, CENPS, CENPS-CORT, CEP120, CEP135, CEP20, CEP85L, CFAP298, CFL2, CHCHD4, CHKB, CHMP3, CHMP6, CHMP7, CHRNA5, CHST12, CHST2, CHST3, CHTF18, CILK1,
CISD3, CKAP2L, CLDND1, CLEC2B, CLIP4, CLMB, CLOCK, CLPP, CLSTN1, CMTM6, CNEP1R1, COL11A1, COL4A1, COL4A2, COL6A3, COMMD3, COMMD7, COMTD1, COPRS, COQ7, COQ9, CPSF4, CPT1A, CREBL2, CREG1,
CRIP1, CRIPT, CRLF1, CRLS1, CRYAB, CSNK1G1, CSNK1G2, CSNK2B, CTDSPL, CTNND1, CTSV, CUEDC2, CUTA, CXXC1, CYB561, CYB561A3, CYB561D2, CYFIP1, CYP51A1, CYTL1, DBT, DCAF11, DCAF15, DCUN1D3, DDA1,
DEAF1, DECR1, DEGS1, DELE1, DENND2B, DERL2, DESI2, DHCR7, DHX32, DHX40, DIS3L, DMAC1, DOK1, DOK4, DPCD, DPH3, DPH5, DSN1, DTYMK, DYNC2I2, DYNLT1, E2F1, EBP, ECM1, EEF2K,
EFNA4, EHD2, EIF1, EIF3K, EIF4A1, EIF4EBP1, EIF5AL1, ELOVL1, ELOVL6, ELP6, EMB, ENDOD1, ENTPD7, EPN1, ERCC1, ETV6, EVA1A, EXOSC5, FADS3, FAM20C, FAM219A, FAM219B, FAM76A, FARP1, FARS2,
FBLN5, FBXL19, FBXL6, FBXO21, FBXO34, FBXO4, FCHSD2, FDFT1, FERRY3, FHL2, FITM2, FLRT2, FOXD1, FOXF1, FOXQ1, FTO, GABRA5, GADD45GIP1, GANAB, GBA1, GBA2, GCDH, GDPD5, GET1, GFER,
GHDC, GLRB, GMPPA, GNG11, GNGT2, GOLGA3, GOLM1, GP1BB, GPALPP1, GPATCH4, GPC6, GPN2, GPR108, GPR176, GPT2, GRID2, GSN, GSTM3, GTF2E1, GTF2I, GTPBP4, GUSB, H1-2, H1-4, H2AC4,
H2BC11, H2BC8, H3C6, H4C11, H4C3, HARS1, HAT1, HDAC8, HGS, HMG20A, HNRNPR, HOXD10, HPRT1, HRAS, HSCB, HSDL1, HSF1, HSPE1, HSPE1-MOB4, HTRA2, HTT, HYLS1, IER2, IGF2R, IL13RA1,
INPP4A, INPP5A, IP6K1, IRF9, ITGA2, ITGA4, JAG1, JDP2, JPT2, KAT5, KAT8, KATNAL1, KCNG1, KCTD14, KCTD3, KCTD7, KIF26A, KLHL23, KLHL5, KREMEN2, KRT81, KXD1, LACTB, LAMTOR1, LAMTOR2,
LBHD1, LENG8, LGALS3, LOX, LOXL4, LPCAT2, LPXN, LRIG3, LRP10, LSM7, LTBP3, LYRM4, LYRM7, LZTS2, MAGEA12, MAIP1, MAP3K3, MAPK11, MCFD2, MCM8, MDFIC, MEAF6, MED18, METRN, METRNL,
METTL23, METTL26, METTL6, MEX3C, MFAP1, MFAP2, MFAP3, MFAP3L, MICOS10, MICOS13, MIEF1, MIF, MISP, MLH1, MLLT11, MMGT1, MMS19, MOGS, MPG, MRGBP, MRM2, MRPL10, MRPL12, MRPL15, MRPL24,
MRPL27, MRPL28, MRPL41, MRPL43, MRPL49, MRPL54, MRPS18C, MRPS22, MRS2, MRTFA, MT2A, MTERF4, MTMR4, MYBL1, MYL12A, MYO19, MYO9B, MYOF, MZT2A, N4BP1, NAA38, NAIF1, NAPRT, NCBP2, NCKIPSD,
NCOA3, NDFIP1, NDN, NDUFAF1, NDUFC1, NECAP1, NEDD4, NEIL2, NEIL3, NEK6, NES, NETO1, NFKBIZ, NFYC, NHLRC3, NIN, NIPAL1, NLE1, NME6, NOPCHAP1, NPAS2, NPAT, NPDC1, NRSN2, NTPCR,
NUBP1, NUBP2, NUMA1, NUMBL, NUP42, NXPE3, OCLN, OGDH, OGDHL, ORMDL1, OST4, OSTC, PABPC3, PAGE2, PAGE2B, PAIP2B, PAPOLG, PARD6G, PBK, PCDHGC3, PCGF5, PCNX3, PDGFRA, PDLIM4, PDXP,
PEF1, PET117, PEX14, PEX16, PFN2, PGF, PIAS4, PIEZO1, PIK3R2, PKIG, PKMYT1, PKN3, PLOD1, PLPP3, PMF1-BGLAP, PMS2, PNPLA2, PNPLA3, PNPLA8, POC1A, POC5, PODXL2, POLK, POLR1D, POLR2L,
POP4, POP5, POT1, PPDPF, PPFIBP1, PPID, PPME1, PPP2R3A, PRAME, PRKD3, PRPSAP2, PRR13, PSENEN, PSMC5, PSMD11, PSPC1, PTN, PTOV1, PTPN2, PTX3, PYURF, QARS1, QRSL1, QSOX1, RAB11FIP3,
RAB24, RAB27A, RAD51C, RAVER1, RBBP9, RBM4, RBM7, RBM8A, RBMX, RBP1, RCC1, RCCD1, RCN3, RCOR1, RECQL4, RELL1, REPIN1, RFK, RFNG, RFX5, RGS10, RHBDD3, RHOF, RIT1, RITA1,
RMND5B, RNASEH2B, RNASEH2C, RNF103-CHMP3, RNF123, RNF130, RNF187, RNF212, RNF26, RPE, RPF1, RPL12, RPL17, RPL27A, RPL29, RPL34, RPL35, RPP25L, RPP30, RPP38, RPS13, RPS15, RPS15A, RPS16, RPS19BP1,
RPS2, RPS21, RPS24, RPS6KB2, RPS8, RPSA, RSPO3, RTKN2, RXYLT1, SAMD1, SAP30L, SART3, SASS6, SCAND1, SDC2, SDHAF3, SELENON, SEMA6B, SEPTIN9, SERGEF, SERPINA1, SERPINB7, SERTAD4, SETD9, SF1,
SF3B5, SH3D19, SH3KBP1, SHISA5, SHMT1, SIKE1, SIPA1, SIVA1, SKA2, SKIC8, SKP1, SLC19A1, SLC1A4, SLC20A2, SLC25A11, SLC25A12, SLC26A6, SLC2A6, SLC30A6, SLC33A2, SLC35B1, SLC35B2, SLC35D2, SLC35E1, SLC35H1,
SLC43A3, SLC61A1, SLC9D1, SLCO1B3, SLCO3A1, SLF1, SMAD3, SMAGP, SMARCE1, SMIM11, SMIM19, SMIM20, SMIM29, SMO, SNAP23, SNRPN, SNTA1, SNX10, SNX24, SORBS3, SOS2, SPATS2L, SPTLC1, SREK1IP1, SRP72,
SRSF2, SRSF8, SSBP4, SSTR1, ST20-MTHFS, STAC, STAG2, STK16, STRN3, STX1A, STXBP1, SUGT1, SUMO2, SUPT20H, SURF1, SUV39H1, SUV39H2, SVIL, SYNJ2BP, SYTL5, SZRD1, TAF10, TATDN1, TAX1BP3, TBC1D1,
TCIRG1, TCTN3, TEAD2, TEAD4, TFDP2, TGFBI, TGFBR2, TGFBRAP1, TGM2, THAP5, THAP6, TIGAR, TIMM21, TIMM8B, TINAGL1, TLCD1, TLCD5, TLK1, TLNRD1, TLR6, TM2D3, TMED7-TICAM2, TMEM11, TMEM138, TMEM147,
TMEM154, TMEM179B, TMEM200A, TMEM201, TMEM203, TMEM205, TMEM54, TMEM70, TMEM87B, TMT1B, TOB1, TOMM6, TOMM7, TONSL, TOP3A, TOR3A, TP53, TPBG, TPD52L1, TPST1, TRAPPC4, TREX1, TRIB3, TRIM8, TRMT2B,
TRMT5, TRNAU1AP, TSC2, TSPAN17, TST, TTYH1, TTYH3, TUBA1B, TUBB3, TUBG1, TUSC1, TWIST2, TXNL4B, U2AF1, UACA, UBALD1, UBALD2, UBE2D1, UBE2D3, UBE2G2, UBE2L6, UBE2M, UBE2S, UBR2, UBTD2,
UBXN1, UCHL3, UCP2, UEVLD, UGDH, UPP1, UQCC2, UQCR10, UROS, USF1, USP11, USP14, USP25, UTP4, VAMP8, VAT1, VGF, VKORC1, VPS29, VRK3, VTI1A, WDCP, WDR13, WDR18, WDR45,
WIZ, WTAP, WWC2, XRCC1, XYLT2, ZBTB14, ZBTB2, ZBTB7B, ZC3HAV1, ZDBF2, ZDHHC12, ZDHHC13, ZDHHC8, ZEB1, ZFPL1, ZMAT3, ZMIZ2, ZNF217, ZNF320, ZNF510, ZNF518B, ZNF7, ZNF740, ZNF853, ZNRD2,
ZSWIM7, ZW10

Targets supported by RNA-Seq, RPF-Seq (694):
ERF, RDH10, RPA2, GSDMD, NECAB3, DCBLD2, PDIA4, SLC35F6, CORO1B, CARHSP1, CYBA, REX1BD, CCDC9B, ATP6V1G1, EFNA1, LMF2, TWF2, AURKA, CASP6, NARS1, PTPRS, EHBP1L1, BMP1, LAYN, CDCA3,
UNC119, ATP2B1, SLC26A2, CLCC1, NUP54, SH3GLB2, C2orf69, ARL16, MELTF, CMBL, H4C9, SRPX, SDF2L1, SPINK13, TXNDC12, TUBGCP3, GALNT10, CAT, AKR1C2, COPZ2, ARL2BP, ALDH3B1, MRPL34, NUDT15, NUSAP1,
DNPH1, SRC, BEX3, ARHGEF40, PDP2, DDAH1, S100A4, SLC6A15, POLR2C, STYX, DNASE2, ITGB8, CKLF, CX3CL1, DNTTIP1, ZNF581, GNB5, NDRG1, HOXB9, RNF8, FYTTD1, PAPOLA, PTRHD1, ARMCX2, VMA21,
SFR1, RNASEH2A, COX20, MMP16, NDUFAF2, RAB8A, PORCN, CDK2AP2, NPC2, MORN2, ECI1, GOLT1B, ALDH7A1, ELFN1, OXNAD1, CLCN5, SH3BP1, UXS1, CA12, DEMA1, SLC35F2, ID1, GGH, LITAF, HIP1,
MTURN, NAT9, TTL, COX17, PITHD1, ENO3, LIN52, CNIH1, STK3, PIGY, BID, TYW3, HMGA1, RNF13, EPGN, SLC35F5, TWSG1, AKR1C3, ASF1A, ARL4C, LAGE3, IFI30, SYNGR1, DIPK2A, SCD5,
HMG20B, CSE1L, STK11, JMJD8, CDIPT, ERGIC1, CEP57, SPR, AFAP1L1, NDUFA11, KBTBD2, SP1, ACOT7, OSMR, CHCHD6, MANF, SURF2, SGCE, MFF, GLS, PEBP1, ERRFI1, SLC7A11, GRN, ATP11B,
SPINDOC, ZMYM3, RABL6, BNIP3L, FADS2, TIMELESS, PDZD11, FST, LMBRD1, SPG21, NDUFAF3, CMC2, LRRC61, CNPY4, RETSAT, GINS4, RBM18, AGPAT2, FGFR1OP2, MED22, GALNT7, MAPRE2, TEX264, ING4, MTFP1,
PPP1R35, TNFRSF11B, HMGN2, BORCS8, NDUFA2, COMMD6, SH3GL1, CTSD, RRAS2, LEPROT, GOPC, VANGL2, ATP6V1D, SACM1L, PPCS, POLR2G, VPS26B, PHPT1, NMB, LPL, TMEM141, TSPAN5, SGPL1, TNFAIP8, PDK4,
DNMBP, MACO1, MAPK12, CHIC2, PAWR, FBLN1, SLCO4A1, HTRA1, CKB, DNASE1L1, SLC25A39, SEMA3F, PCOLCE, PPFIA1, AP1AR, OTUD5, PAQR4, CCDC107, LCTL, QPRT, EEF1A2, LIN54, RAD51, TES, SLC27A1,
OTULINL, TAF12, GNB4, RCAN1, FGFR4, PLEK2, NFE2L2, NEK7, IFITM3, NOAZFP, PPM1F, FUOM, BRD3, MAP3K20, NPTX1, IMPA2, GBE1, FHL3, VAMP3, KIF14, TMEM160, GLB1, SEPTIN5, MITD1, CDC42EP4,
ARPIN, HCFC1R1, TMX3, C19orf12, CBFB, TAB2, PRKACB, LIN9, GALK1, DSCC1, SAR1A, TRAF4, ISOC2, UAP1L1, LANCL1, CHCHD7, ENTPD4, FNTA, ENG, PRNP, VCF1, LCMT1, SCLY, SMAD5, PARVG,
MXD3, DAZAP2, ITPK1, RAC3, PCYOX1, IL6ST, PNRC1, NDUFAF8, COPS8, PCTP, REEP2, TMEM135, PAK2, CALU, MPZL1, HAUS5, HAUS4, PLP2, TMEM127, NECAP2, SEPTIN2, LY6E, UQCC5, LRRC58, CYREN,
RNPEP, TMEM60, TRAF7, TOMM5, CLEC11A, RHEB, PODXL, ETHE1, RTN4R, BMERB1, PPP1R9B, SLC25A40, PSMB10, CSTPP1, EFHD2, KHDRBS3, CENPB, EXOSC6, RAB5C, POLD3, FBXW5, TRUB1, DNPEP, CEBPG, TATDN3,
TMEM64, NSF, PSME3IP1, COL13A1, TGFB1, UNG, IFT25, GIT1, BEGAIN, MRPS6, ACKR3, STX10, SNX17, FHOD1, FEZ2, H2BC21, TATDN2, MRPL55, ANTKMT, VPS37B, DNAL1, RFFL, UQCC4, SFXN3, APLP1,
INPP1, CYCS, ITM2C, BCKDK, PIGX, CHST14, RCN2, HAS2, VHL, CCND3, HDAC7, ZBTB38, ESCO2, CPD, MRPL57, TNFRSF10B, SLC39A8, ATG7, GSTM1, ELOF1, ZNF200, NFKBIA, DDIT4, HTATSF1, IDI1,
TMEM161A, NNMT, GCLC, MSMO1, SUZ12, GLTP, COMMD4, PRMT6, CENPX, UBE2W, BMP4, TSEN34, COPS3, C19orf47, H2BC7, TMEM259, TRIM16L, RUFY2, MARCKSL1, IKBIP, PDE3A, GCLM, ALDOC, SHARPIN, SPATA20,
STK4, MSRA, SNRNP25, PLCG1, MRPL18, ANO6, SWI5, TPGS2, C15orf40, UBXN2A, YIPF6, SNRPD1, ANKMY2, CFAP68, FAP, CENPM, CENPH, RAI14, THUMPD3, ATXN10, RAB23, SNCA, DVL3, BNIP3, ZNF114,
HOXC10, WDR6, TP53I11, GON7, TMA7, CD82, SEMA3A, TTC31, ZMAT5, RPL10, H2BC14, H2BC12, ETV5, DR1, UBE2D2, KDM4A, NHERF2, ZNF787, KIRREL1, WDR76, EXOC4, ELK3, TRIP13, QPCTL, PHF13,
H2BC13, ABHD14A, SCNM1, ARL13B, MCUB, MAFK, UFL1, NDUFB4, MTFMT, ISG20L2, FSTL3, TMEM97, CCDC85B, PAPSS2, BAD, TAF1B, TMEM256, MLST8, NT5DC2, MMP9, FCF1, LEO1, MMP2, FOXRED2, CD58,
NMRAL1, PTPRJ, SEM1, PCLAF, EIF4H, F2RL2, CBS, DTNBP1, LRRC4B, LDOC1, RNF41, MAPK3, TRAM2, CHAF1A, C18orf32, CCDC32, KDELR3, NMU, CHD3, ARL10, KPNA1, NUDT3, RUFY1, TLE5, CFAP97,
GTPBP8, TMEM258, KCTD5, MRPS27, THAP7, FBXO30, BICD2, OGG1, FGF1, MED11, PIK3C3, NUDT22, SLC33A1, FAR1, EIF2AK2, SGTB, TIMP2, TPRKB, C9orf78, ANXA10, PTS, RPS10-NUDT3, MVD, PHLDA3, NUTF2,
LBH, SORT1, TUSC2, FZD2, HIKESHI, MVB12A, PHKG2, NOL12, FN3KRP, SAFB2, RNF24, STIM1, PTTG2, HSD17B12, MOCOS, PTP4A1, SPHK1, LAMC2, SNURF, IKBKB, RINT1, SERPINB8, TMEM69, LRP12, INIP,
NR2F6, LRRC42, HES1, CEBPB, ASPH, BOLA3, ARFIP2, PYM1, PKN2, SREBF2, ARL6IP5, NUDT16, VEGFC, SMAP1, CCNG1, EMP2, BACH1, TEDC1, ACVR1, EEF2KMT, FAM177A1, ZYX, MSRB1, PHGDH, GSTM4,
SHC1, CD151, CTDSP2, ERI1, AMN1, H2AC15, FAHD1, BET1, EFCAB11, ADO, MBTPS2, DCAF16, OSBP, NIPA1, TRIB2, HAUS2, NCK2, CTDSP1, CDK5, COX5A, COLGALT1, H1-1, TRIM23, XTBD1, P3H4,
C5orf24, MARCHF6, ARL2, ENSA, SLPI, INTS10, GALNT6, LPCAT4, LAT2, TIMCC, KAT2A, ESM1, SQLE, PKN1, ROCK1, PTGR1, TRIM47, CSGALNACT2, ALDH3A1, BAIAP2L1, FECH, HEBP1, WDR48, GPS2, TMEM123,
TPRA1, PHACTR2, TGFB2, PRCP, DTD1, ZNHIT3, C19orf33, TOR4A, IRAK1, NABP2, SHKBP1, DUSP14, POLR3K, TBCB, PIMREG, FPGS, TRMT6, RHBDD2, XPO7, CERK, PLAT, ARHGEF39, CORO2B, STEAP3, ZDHHC20,
SETD7, NEMP1, FBXO22, ANTXR2, UBAC1, CCDC12, ZFAND6, GRPEL1, PPP2CB, PEX26, CIAPIN1, YBX1, PGLS, PHF23, COX15, TMBIM4, SARAF, ADAM15, LNPK, TBC1D2, POGLUT3, MFGE8, CHTOP, CNST, SIGMAR1,
FANCD2, ALG12, STX8, LYSET, MRPL4, H4C5, CCNY, SERPINE2, TMEM219, PMVK, RABIF, MYCBP, P4HA1, CARD19, ME2, BBLN, ARL6IP6, RAB3B, MBOAT7

Targets supported by RNA-Seq, RPF-Seq, pSILAC (47):
- ACP2 (acid phosphatase 2, lysosomal)
- AGTRAP (angiotensin II receptor associated protein)
- ALG2 (ALG2 alpha-1,3/1,6-mannosyltransferase)
- ANKFY1 (ankyrin repeat and FYVE domain containing 1)
- ANPEP (alanyl aminopeptidase, membrane)
- AP3D1 (adaptor related protein complex 3 subunit delta 1)
- APEH (acylaminoacyl-peptide hydrolase)
- ATP6V1C1 (ATPase H+ transporting V1 subunit C1)
- C12orf57 (chromosome 12 open reading frame 57)
- CAPN1 (calpain 1)
- CCDC102A (coiled-coil domain containing 102A)
- CTSC (cathepsin C)
- DPY19L1 (dpy-19 like C-mannosyltransferase 1)
- FADS1 (fatty acid desaturase 1)
- FRG1 (FSHD region gene 1)
- G3BP1 (G3BP stress granule assembly factor 1)
- GNG5 (G protein subunit gamma 5)
- GTF2H1 (general transcription factor IIH subunit 1)
- H1-10 (H1.10 linker histone)
- HINT2 (histidine triad nucleotide binding protein 2)
- IMPDH1 (inosine monophosphate dehydrogenase 1)
- IPO8 (importin 8)
- KCNN4 (potassium calcium-activated channel subfamily N member 4)
- LGALS1 (galectin 1)
- MCAM (melanoma cell adhesion molecule)
- MPDU1 (mannose-P-dolichol utilization defect 1)
- NPTN (neuroplastin)
- NUP210 (nucleoporin 210)
- ORC3 (origin recognition complex subunit 3)
- P3H3 (prolyl 3-hydroxylase 3)
- PAFAH1B3 (platelet activating factor acetylhydrolase 1b catalytic subunit 3)
- PCDH7 (protocadherin 7)
- PLGRKT (plasminogen receptor with a C-terminal lysine)
- PLPP2 (phospholipid phosphatase 2)
- PLXNB2 (plexin B2)
- POLA2 (DNA polymerase alpha 2, accessory subunit)
- RFT1 (RFT1 glycolipid translocator homolog)
- RPP40 (ribonuclease P/MRP subunit p40)
- SFN (stratifin)
- SH3BGRL3 (SH3 domain binding glutamate rich protein like 3)
- SKIC3 (SKI3 subunit of superkiller complex)
- SLC29A1 (solute carrier family 29 member 1 (Augustine blood group))
- SSR1 (signal sequence receptor subunit 1)
- SYMPK (symplekin scaffold protein)
- UBTF (upstream binding transcription factor)
- UGT8 (UDP glycosyltransferase 8)
- UNC93B1 (unc-93B1 regulator of TLR signaling)

Targets supported by RNA-Seq, pSILAC (31):
ABHD12 AGRN CBR4 CCDC134 CD44 CDC42BPB DCTPP1 DPP7 DPY30 DYNC1LI1 ESYT1 FTSJ1 GPAA1 HSP90B1 IQGAP3 KANK2 MECR MRC2 MTHFS MYG1 POLR2I PPA2 S100A16 SAC3D1 SIN3A
SLC25A10 SLC25A19 SNAPIN SYPL1 TPD52L2 TRA2A

Targets supported by RPF-Seq (937):
RABGAP1, HOXD13, XPO4, THAP3, BET1L, ATP1B1, MSANTD3, NSUN3, OPA3, CNOT7, TRAF2, SEC22C, UBE2E1, KCTD12, NIT2, TAFAZZIN, CEP43, KIFC3, TBL2, AKT1S1, KDM3B, XIAP, PCBP4, ECSIT, PRPF4,
BEX1, CENPP, EIF4A2, HYAL2, CDK5RAP3, JAZF1, RAD18, ZNF687, TMEM234, PRKAR2A, COX7A2L, PTCD2, TANK, HUS1, MAT2B, GMPR2, IL32, FAM86C1P, ZC3H8, MPV17L2, CCNL2, PCYT2, KIAA0930, PPM1K, DRAM1,
SIRT2, CNOT3, SLC25A15, MIDN, RPAIN, DPP9, CHPT1, RPL36A-HNRNPH2, PPP1R14A, EMC10, LUC7L, AAMDC, ID2, H2BC26, BLZF1, TOR1A, NME4, H4C1, BBS4, BLOC1S1, CDKN2D, ITGA7, CTSH, PABPN1, DGCR6L,
AP4M1, FBXO9, DNAJC30, SMOC1, CISD2, RPS9, CCDC77, TRUB2, SIAH1, ZDHHC4, PYCR3, HS1BP3, PREB, NFKB1, SGMS2, BCS1L, INO80C, MTBP, FRMD6, C2orf68, MAP2K2, ELOC, SP140, CRLF3, CGRRF1,
ING5, MPV17L, PEDS1, IGFBP6, CDK12, RNF6, HAGH, NOCT, RNF185, CACFD1, NUPR1, AP4S1, MIEN1, NUCB1, TYRO3, MRPS33, IFT22, TENT4A, TMED8, SLC25A20, CASP2, GOLGA5, SLC25A4, TRMT61A, LRRC59,
GLIPR2, SEC14L2, COQ4, AS3MT, FZD1, BRMS1L, RUNX1, CHCHD2, ANKRD28, LYSMD2, RNF4, ST3GAL1, LIMD2, RTL8A, SNX5, SUFU, USE1, GGNBP2, ZFAND2B, COPS7B, STK17A, RNF166, ARFRP1, LONP1, ST6GALNAC4,
TRIB1, CD99L2, E2F2, FUNDC2, RBMX2, SUB1, SNX30, TYMS, STX2, RGS4, ENKD1, PIP4K2A, MTRFR, RPL18A, METTL9, FAM234A, P4HA2, TMEM14A, HMBS, HNRNPH2, PHF19, OSBPL2, TPGS1, GPATCH3, VAMP2,
DNAJB6, STBD1, C19orf53, TMEM216, CAV2, CRYZL1, ZNF384, GRIPAP1, CCS, HIRA, ZFAND3, STAMBP, BCL2L1, CCNI, STAMBPL1, H2AZ1, SMC1A, HROB, SGF29, PRPF39, ADCY3, FSD1, BNIP1, LLGL1, RNF122,
CKLF-CMTM1, HIBADH, STRIP1, RBPMS, MAP7D1, WARS2, PDK3, PANK4, ADA, SCRN2, CREB5, PSMG4, CCDC85C, ZCRB1, FAH, TRDMT1, SMIM13, EXTL2, PAIP1, HM13, ENAH, ZFYVE27, LRRC47, TERF2, TRIM65,
NFIB, PTGES3, RRAS, UBL4A, RNASET2, TMEM120A, TEAD3, NUDT1, MAGEF1, SERBP1, B9D1, TMEM156, RPEL1, CXXC5, TCEA1, PRKAB2, FTH1, ZNF706, LMAN2, FANCC, H1-3, UCHL5, RIPK1, SYCE1, SNX7,
PDPR, C5orf22, EYA4, PYCR2, TOX4, LRRFIP1, PGRMC1, AP5S1, SLC25A13, SRP14, CDYL, ANKRD39, ATP5F1E, C1orf50, MACROH2A1, GLYR1, SMPD4, PICK1, PGP, SNRPA1, STEAP1, ATP13A3, PARL, PERP, SMDT1,
GEMIN2, SPOP, YWHAH, CCN1, MYL6B, ALG1, STRADA, SYDE1, RBM41, RPS27A, TAF7, RPL23A, TRIM32, CNDP2, PUS7, TCHP, HTATIP2, HOXA10, FHIP2B, MITF, CPNE8, ZNF511, TMEM218, BRMS1, ZKSCAN1,
TBC1D13, ATP6V1F, KCTD15, CLN3, CBY1, MTIF3, SNX15, NPR2, H2AC11, AQP11, STRN4, RNPS1, EEF1AKMT2, TMEM9, COL6A1, RPL14, VOPP1, ZDHHC24, MAPKAPK5, KIFBP, RMP24, DCTD, ANAPC11, DECR2, TANGO2,
FRA10AC1, GEMIN7, RPL22, TUBA1C, RANBP1, RIC8A, SLC22A3, STX16, SYP, AKT1, BORCS7, GADD45A, DPH6, TSPO, LEPROTL1, RAD50, ST13, L3HYPDH, GATD1, C15orf61, UBL7, GSTK1, TMEM184B, POFUT4, CCDC152,
A2M, RPL5, PLEKHG3, CDKL1, CMC4, RBP4, ILRUN, PDLIM1, CIAO2A, KCNAB2, TCTN2, LXN, PLEKHJ1, LAS1L, ITPR3, SLC2A4RG, ZRANB2, EXOSC2, ZDHHC9, HOMER3, POLR1H, DSEL, CLK3, MRPL33, C9orf72,
ARL6IP4, KDM5B, WDR45B, DAZAP1, NREP, POMK, EDEM1, TXNDC9, TOMM34, SCP2, CPPED1, CWC25, ZFAND5, RAB3D, PMEPA1, DNAAF10, CDV3, CCDC86, HHEX, CDC34, YEATS4, SCML1, BOP1, DIABLO, TMEM14B,
LSM1, PDCL3, GYPC, MMP13, MSH3, OGFOD3, CCNYL1, POLD2, FAM111A, LRRFIP2, CNIH3, TAF5L, PARVB, MBD4, NDUFB6, PKNOX1, NFIX, SPRTN, UCK2, CHMP4A, SLC16A2, ALKBH5, OTUD3, CNOT9, P2RX5,
KRIT1, SPPL2A, RMND1, ZNF121, MAPKAPK2, ICMT, POLB, SERINC3, SNRPD3, MIIP, PUM2, ALG10, HSPBP1, STAT6, SYS1, MRRF, KRAS, SPAG7, SELENBP1, SELENOK, RIPOR1, TIMM8A, RTL6, EIF2B3, CMTM7,
SF3B6, SSU72, GGCT, IDS, SLC7A6OS, KIN, DHRS4, MTERF3, ANTXR1, NUP107, MEMO1, ACADM, MAF1, RNF215, PLPBP, GPN3, RFC1, TIMM9, ERLEC1, GNA11, CBX8, IFI6, GYG1, H4C2, EIF5A2,
CYTH2, UBA2, MRPL38, ANKRD54, MSL1, TMEM50B, GLUD2, ASB6, AMACR, L2HGDH, PRMT1, PDK2, CASP9, AMFR, CDK2AP1, RPL26L1, TBCC, COX6B1, FAM89B, TMEM98, THOC6, ZNF609, NAXD, CDA, KCTD2,
MTMR1, MTG2, APLP2, KHDC4, SNAP29, DPP3, RDX, PRXL2A, EDC3, SMIM12, NQO1, LRRC15, TSPAN6, TARS2, CSNK1G3, RALBP1, TMEM223, PDPN, CLN6, RAB1B, NARF, ARL4D, MKLN1, CSNK2A1, VMA22,
SCPEP1, NDUFB3, ODF2, SCRN3, GSTCD, USP1, INO80E, HSD17B4, LDLRAP1, BLOC1S2, TBC1D5, DCAF8, APTX, ASB9, ZC2HC1A, IFI35, PFKFB2, SPECC1, DUSP23, CYSRT1, SENP3, HIRIP3, VAV2, TMUB1, RNF181,
NDC1, PSMG3, MEAK7, VPS45, AFMID, MGAT4B, TEDC2, EHBP1, OSBPL1A, APRT, NPRL3, MAP1LC3A, SMYD2, H2BC15, MRPS12, ARMH4, FOXC1, CAMK1, COPG2, RNF115, NFATC2IP, ALG11, XRCC4, CGGBP1, ZNF598,
RBM10, KIF18B, SCAMP4, NAMPT, DGCR8, C5orf46, BCAT1, MCU, ZNF576, SLC25A5, STAT5B, MRPL50, ADCK5, RRP8, FKBP8, UQCRH, LRRC14, ATL2, FTL, EPHB4, CCDC174, H3C8, AMMECR1, TRAIP, TAF6L,
ZNF629, ZNF503, MXRA7, TRMU, HDIP1, MAPKAPK3, WFS1, EBAG9, TUBGCP4, ATG101, TAF1D, GLRX5, ANAPC13, FKBP4, MED27, CD99, AMD1, RNF149, TRIM21, TRAPPC12, THAP1, H3C7, MYD88, IFI27L1, SMIM15,
PCGF1, SOCS4, WDR5, SAMM50, SNCB, ZNF274, TCEA2, H2BC9, C4orf46, QSOX2, CTSZ, PRXL2C, CDC37, CHTF8, GGT7, SRP9, STOM, SH3BP5L, KRI1, GALNT14, GCC2, IMP4, SDE2, NIF3L1, NUF2,
HILPDA, GATAD2B, AP2A2, E4F1, DNAJC5, GPAT2, VAC14, CENPW, HMGN5, BKGD, GDF11, YIPF1, SENP2, SLC9A8, TLCD4-RWDD3, UBIAD1, TPI1, SCAMP3, MGST1, H2AC16, SLC25A17, MTMR2, SCRIB, PEX11A, HERPUD2,
MICALL1, PRR5-ARHGAP8, FZD8, POLR1F, FANCA, A4GALT, KDM5A, THAP11, POLR3F, PDCD5, DSTYK, GNPTG, RPF2, RNASEH1, ZNF414, H4C4, DCPS, FRMD5, HNMT, COMMD10, SSBP3, SAMHD1, ING1, GUK1, UBXN6,
CLDN1, C8orf88, DALRD3, TOP1MT, SAAL1, LMO1, VGLL4, PCNP, NT5C3B, MBD3, POLR3H, BOD1, ZBTB10, CEP41, ANKRD40, UBE2E3, MLKL, PRR4, HDAC3, IFT57, GATAD1, ZER1, NPRL2, PNKD, MTFR1L,
RAD1, CBX4, ERI3, IRF2, MBD2, DNAJC17, NAA60, ZFAND2A, STK10, EEF1A1, ZCCHC4, RPS6KA4, CIAO2B, H2BC5, C1QL1, CENPT, PLAAT3, PIM3, EXOC6, UBE2F, FGFBP1, RABEP2, GAR1, C1orf159, RIOX2,
HOXD11, H2BC10, SAT2, WNT5A, MKNK2, CAMK2D, CREBZF, RUSF1, ATAD3A, H2AC12, HOXC9, FMR1, MPC1, TMEM167A, ITM2B, MAP4K4, GALK2, USF2, RTKN, RAC2, ATP5MG, MRPL2, HINT1, PCIF1, C1R,
TIFA, SPSB3, NENF, TMLHE, MSLN, TSPAN31, RECQL, DPH2, ATP5IF1, GAL, RFXANK, PLBD2, WASHC3, LTO1, PDCD2L, TFB1M, PIN1, SORD, RPL37A, NDUFAF7, MEPCE, UBA5, MED9, AVL9, VDR,
NIPSNAP2, CYB5A, MALT1, FAM3A, RAPH1, GRK5, TOM1L1, PACS1, MRI1, ZC3HAV1L, ZSWIM1, EIF2B2, PLEKHA5, RIGI, USP28, PRRX1, AIMP1, G0S2, TRIQK, PPP1CA, COX4I1, WDR54, NSMCE3, MSX1, COA8,
REEP4, ACOT13, DRC8, FBXO32, KBTBD4, PEDS1-UBE2V1, FXN, SMARCC2, FKBP7, TSPAN3, CZIB, STK32B, TPP1, CHCHD3, LAPTM5, KANSL2, EMC8, DNAJC18, PCBD2, NAF1, TMEM186, GFM2, CEP85, CMAS, CDR2,
NAAA, DNAJC15, FDX1, RNF167, TGOLN2, DSTN, FIBCD1, SP140L, SNUPN, IVNS1ABP, CHSY3, AKR1C1, ALG6, TAF11, UBE2Q1, RPS19, TOLLIP, RNF146, SIRT6, GPATCH11, CLEC16A, MRPS26, SERTAD2, RGS16, TENT5A,
RNF34, HBS1L, HOXB7, TOMM22, LSG1, NME3, E2F4, C6orf89, PTRH1, PTPN12, SLC52A2, DEDD2, ZNF410, G6PC3, DMTF1, FSCN1, PNKP, FZR1, MCRIP1, TMEM18, CREB1, PDXK, PXDC1, PNO1, CLMP,
PRPF6, FLYWCH2, EI24, BDH2, ARF5, PRKAR1B, SSR4, RANBP9, USP4, C12orf75, CNOT2, ARIH2, COX10, GSK3A, SLC16A13, CIZ1, YWHAE, MNAT1, KLHDC2, GCA, JMJD4, PPP4R2, EIPR1, TMEM164, ATP5ME,
MED12, MPV17, SYAP1, TOMM20, NAGLU, UFSP2, RP9, SLTM, MTA1, CLPB, B3GLCT, DDX41

Targets supported by RPF-Seq, pSILAC (29):
TELO2 CPSF1 H1-5 RHOC EMP3 PTPRF NCS1 SMARCA2 TBCD AGMAT ALG3 UNC45A OCIAD2 SCAF11 SREK1 PROCR PAXBP1 RAB27B MFN2 ACADVL SRGAP1 MARS2 FMNL3 MSH2 RFC2
SSNA1 CHAF1B RAP1B H3C13

Targets supported by Western Blot (1):
- BIRC5 (baculoviral IAP repeat containing 5)

Targets supported by pSILAC (84):
CTBP1, TRIM24, POLRMT, DDTL, LRWD1, UNC13D, BRPF3, PPIA, ANP32A, SRSF5, AP3B1, VPS53, ABHD11, UBE2I, NHSL3, NDUFS4, PDE12, MRE11, MMS22L, CD63, AKAP12, HDAC2, COQ6, EHMT2, ATP13A1,
POM121, KDELR1, ARG1, HACL2, DROSHA, ENSG00000271949, LONP2, ACTA1, RPRD2, ARPC5, PTPMT1, NSUN4, ITGA3, GSTO1, ELMOD2, NOC2L, SRSF7, YTHDC1, GPX1P1, RBBP5, HNRNPH1, NOP53, NCAPD3, PLCXD2, HSD17B8,
YTHDF2, SELENOH, IGFBP7, F2, PACSIN3, ZC3H11A, NT5C1B, DRAP1, SUCLA2, SDR39U1, EHMT1, CAST, DDX50, AP2S1, SEC11C, ITGB4, PTBP2, SLC75A1, PLCB3, ATP6V1E1, NAT14, HNRNPA1L2, S100A11, EDRF1, ATP2B4,
PSME1, VAMP7, RBM42, CUL4B, PRKAG1, H3C14, UBA6, NT5E, H3-4
